ZNF74 (zinc finger protein 74)
Homo sapiens, ChEA3 tissue library, lung

Content: genes co-expressed with the factor in samples of this tissue

Co-expressed genes (300):
MED17, MOCS3, TONSL, PMPCA, QPCTL, VN1R1, WRAP73, ZNF738, TLCD3B, FLJ42102, FITM2, ZSCAN2, EHMT2, SULT2A1, SLC27A5, CDH7, NSUN3, TRAM1L1, ABCG5, GPC2, CTD-3105H18.14, AC005176.2, PDCD6IPP2, RP11-507M3.1, NDUFA7,
TCEA2, HNRNPA3P5, RP11-198M15.1, ALDH16A1, AP006285.1, AP006285.2, IHO1, LTB4R2, POLE, TSEN2, PCF11, ANKS3, SLC35D1, MTG2, ZNF549, RPL7L1, NSMCE1, CCDC150, HDAC2, PCDHGA6, EI24, RP11-691N7.6, ANKLE2, RP11-455G16.1, GPN2,
ZNF747, CABP7, MTBP, METTL2B, CRTC1, KIAA0586, SOCS7, SPDYE9, TCF3, SPDYE11, SPDYE10, NISCH, TMEM51, FAM86EP, RP11-568K15.1, DUS1L, B4GALNT4, ZKSCAN5, MTERF4, CCZ1, GRM2, KCNC1, SETD1A, ZSCAN20, ZNF629,
RP4-701O16.5, COPS7B, PLA2G4D, MARCKSL1, MEX3A, GTPBP3, MEIOC, KNOP1, PHF6, TMEM213, SLC13A4, SAG, MAPK8IP2, ZNF785, ACAP3, CPT1C, HSPA4L, CHEK2, ZNF813, DUX4L17, MAPK12, TYRO3, FOXF1, BCL7A, CDAN1,
RP11-864N7.2, ARL10, TMEM198, BSN, TRUB2, RP11-680E19.1, CPSF4, CA14, TM9SF1, ESPL1, SCN2A, TRIR, OLIG2, TESMIN, ZBTB12, SCG3, ATCAY, ZNF155, FBXL18, XPO5, RP11-169L17.3, MAU2, MAD2L2, RP11-157G21.2, ELOVL5,
ADD2, POP7, PODXL2, WDR62, ACBD6, ADH4, DGKA, MAP2K2, RP11-111M22.2, NOC2L, TBX6, CENPV, SMARCB1, CPAP, TMSB15B, VASH2, TRPM1, FANCF, PPP1R14D, INTS11, RAC3, SEPTIN3, BRAT1, SV2A, KLHL17,
MYT1L, GPRIN1, RHOG, CRYBB2P1, CACTIN, TRIM73, ZNF606, RETREG2, BRF1, AP4M1, BRSK1, LINC02210, GRM4, DYDC1, ZNF500, CACNG8, VWA5B1, PEDS1, DACT3, TMEM74, POLA2, ZNF383, TMEM200C, AKT1S1, PLEKHG4B,
SCN8A, ZFP42, MCM8, AADAT, DBN1, MORN4, RPS6KL1, RIPPLY2, CNIH3, AF111168.1, FAM3A, ATP1A4, PTCD1, CLEC18A, POU6F2, CIBAR1P2, NKAPD1, SLC25A51, ALDH1L1, FAR2P1, AARS2, OGDHL, CTB-50L17.10, TBC1D31, MAPT,
RANGAP1, PRDM7, IPO9, RGS8, TMEM201, NWD2, FBXO41, PRMT6, ZNF556, CCDC107, ZKSCAN2, ZFP64, TPTE2P1, KCNG1, IRGQ, SLCO5A1, A1BG, CNTN2, PRSS40A, PGBD5, FEM1A, RCOR2, ATAD3A, FAM171A2, FSD1L,
ZNF667, ZSCAN22, SGO1, SKP2, ELMOD1, TUBB, POLR2D, GINS3, RPL30P14, MOV10L1, DDA1, ATP5MGL, PANK1, ZNF432, GTSE1, CHAF1B, HEPACAM2, RAD51D, RBFOX1, ZNF430, CACNA1B, RNFT2, PRDM15, KIF18B, PIDD1,
PLEKHG5, SACK1F, WSCD1, IGSF21, KIF1A, STMN3, RP11-834C11.12, TMEM120B, HS6ST3, DNAJA3, ORC6, ASB6, HECW1, UBE2QL1, PIGG, CYP2E1, TRIM56, ATAD3B, CBFA2T2, TEDC2, KIFC1, RP11-465B22.3, CYP4F8, CATSPERG, CTC-281F24.3,
ZNF695, CRACD, RUVBL2, FAM27E3, TUBB2B, MED22, CLTCL1, DBR1, COA7, PRDM13, RP11-192H23.4, ABCB9, SPINDOC, PKD1L2, SLC7A14, GOLGA6A, TRIM11, ZNF253, USP46, LLGL1, HARBI1, GAREM2, APBA2, AP1M1, C15orf40
